Gene list: regulation of exosomal secretion
Species: Homo sapiens
Database: Harmonizome dataset GO Biological Process Annotations 2025
Description: Any process that modulates the frequency, rate or extent of exosomal secretion. (Gene Ontology, GO_1903541)
Link: http://amigo.geneontology.org/amigo/term/GO:1903541
Set type: biological process
Association: gene-biological process associations from curated gene annotations
Measurement: association by literature curation

Genes (19):
ATP13A2, ATP9A, CHMP2A, CHMP6, HGS, IFNG, PDCD6IP, PRKN, RAB7A, RNF103-CHMP3, SDC1, SDC4, SDCBP, SMPD3, SNF8, STAM, TSG101, VPS4A, VPS4B
